microRNA set: TAC3
Species: Homo sapiens
Database: miEAA, miRTarBase mature

microRNAs (1):
hsa-miR-26b-5p
